Disease: Glycogen storage disease due to glycogen branching enzyme deficiency, non progressive hepatic form
Species: Homo sapiens
Database: Orphanet rare diseases and associated genes
Identifier: ORPHA:308638
Parent terms: is a Glycogen storage disease due to glycogen branching enzyme deficiency

Associated genes (1):
- GBE1 (1,4-alpha-glucan branching enzyme 1): disease-causing germline mutation(s)
